Organism: Mus musculus
Source: singleCellBase
Tissue: Pancreas

Markers, PMID 32251514 (1):
- Jchain (immunoglobulin joining chain)

Cell type: Plasma cells, Pancreas
Papers: Single-cell RNA sequencing of murine islets shows high cellular complexity at all stages of autoimmune diabetes
